Organism: Mus musculus
Source: miEAA, GO Annotations indirect mature

microRNAs (33):
mmu-miR-15a-5p mmu-miR-1187 mmu-miR-297b-5p mmu-miR-297c-5p mmu-miR-297a-5p mmu-miR-666-5p mmu-miR-466k mmu-miR-466d-5p mmu-miR-26a-5p mmu-miR-429-3p mmu-miR-200b-3p mmu-miR-141-3p mmu-miR-599 mmu-miR-466l-5p mmu-miR-192-5p mmu-miR-1198-5p mmu-miR-183-5p mmu-miR-466i-5p mmu-miR-215-5p mmu-miR-466p-5p mmu-miR-338-5p mmu-miR-1970 mmu-miR-511-3p mmu-miR-466a-5p mmu-miR-17-5p
mmu-miR-200c-3p mmu-miR-466e-5p mmu-miR-200a-3p mmu-miR-324-3p mmu-miR-19b-3p mmu-miR-301b-3p mmu-miR-16-5p mmu-let-7b-5p

microRNA set: positive regulation of lens fiber cell differentiation (GO:1902748)
